# suppression of viral release by host

Organism: Danio rerio
Source: Gene Ontology annotations
Aspect: biological process
Evidence codes: IEA electronic annotation

A process in which a host organism stops, prevents or reduces the frequency, rate or extent of the release of a virus with which it is infected, from its cells.

Genes annotated directly (1):
- trim8a (tripartite motif containing 8a): involved in, IEA

Identifier: GO:0044790
Synonyms: down regulation of release of virus from host; down regulation of viral exit; down regulation of viral release; down regulation of viral release from host cell; down regulation of viral shedding; down-regulation of release of virus from host
Parent terms: is a defense response to virus
